ZMYM2
Homo sapiens, Harmonizome dataset MSigDB Cancer Gene Co-expression Modules

zinc finger, MYM-type 2. The protein encoded by this gene is a zinc finger protein that may act as a transcription factor. The encoded protein may be part of a BHC histone deacetylase complex. Translocation of this gene with the fibroblast growth factor receptor-1 gene (FGFR1) results in a fusion gene, which may be a cause of stem cell leukemia lymphoma syndrome (SCLL). Several transcript variants encoding the same protein have been found for this gene. [provided by RefSeq, Jul 2010] (NCBI Entrez Gene Database, 7750)

Link: http://www.broadinstitute.org/gsea/msigdb/cards/GCM_ZNF198
Set type: co-expressed gene
Association: gene-gene associations by co-expression of genes across collections of microarray samples
Measurement: gene expression by microarray or RNA-seq

Genes (118):
ACSL3, ANKRD17, ARID1A, ARID4B, BEX2, BRPF3, BSDC1, BTRC, C2CD3, CAND1, CCDC82, CDC5L, CELF1, CEP170, CEP76, CHTOP, CLK4, CNOT7, CREBRF, CRNKL1, CRYBG3, DFFA, DHX36, DMTF1, DYNC1I2,
EIF4ENIF1, ELP1, EPC2, EPM2AIP1, EXOC5, FAM8A1, FANCL, FBXO3, FBXO30, FOXO3, GNE, GSK3B, HEATR5B, HECTD3, HIPK1, HMG20A, HNRNPH3, HNRNPU, ISCA1, ISOC1, KANK2, KAT6B, KAT7, KIDINS220, KLHL42,
KMT2E, KMT5B, KPNA3, LEMD3, LUC7L3, MARCHF6, MED17, MEX3C, NAA25, NAA30, NAB1, NCAM1, NCOA5, NFYA, NGRN, NLK, NPTX1, NUDT4, PAFAH1B2, PAIP1, PARP6, PATZ1, PDCL, PHF2, PHYHIPL,
PPM1B, PPM1E, PRKRA, PTBP2, QSER1, RABGAP1L, RABGEF1, RALGAPA1, RBM25, RBM4B, REPS1, RIOX2, RMND5A, SCARB2, SLC25A29, SLC5A3, SMAD2, SMC3, SPAG9, SPAST, SPPL3, SS18L1, SYNC, TAF5, TARDBP,
TOMM70, TRAPPC6B, TUBGCP3, UBE2E3, UBE2H, UBE2N, USP19, USP33, USP37, VEZF1, ZFAND5, ZFP14, ZHX1, ZMYM2, ZNF462, ZNF529, ZNF566, ZNF655
